Organism: Mus musculus
Source: MSigDB 2026.2.Mm, Mammalian Phenotype Ontology

Members (504):
Atg2b, Adnp2, Mboat2, Mdh1, Coa8, Tyw1, Stt3b, Ckb, Enpp1, Grm8, Acaa2, Plat, Hgsnat, Dlgap1, Ankrd65, Notch3, Spart, Shank3, Itsn1, Als2, Ctsm, Atp6v0b, Areg, Med4, C8a,
Morc3, Nemp2, Cyp19a1, Parp8, Snhg14, Aspa, Cdyl2, Sfxn1, Slc44a3, Aqp1, Fhip1b, Eftud2, Gatm, Slc4a1ap, Dcaf5, Zfp710, Hif1an, Arsg, Tiam1, Chchd10, Usp29, Ccdc124, Vamp4, Mettl14, Bccip,
Lep, Cdh18, Il17ra, Radil, Pde10a, Grid2, Zfp39, Prg4, Grin2a, Nedd4l, Ipo8, Fancm, Tbck, Ppp2r5c, Ubqln4, Spg11, Mapt, Cfap418, Ube3c, Fcsk, Myh1, Hecw1, Rfxank, Barx1, Pstpip2,
Map1b, Ubn2, Nr2e1, Syk, Kcnd3, Wars1, Marchf6, Fuca1, Mrps5, Champ1, Gnb1l, Fer, Ralgapa1, Zfp282, Arid1b, Fads1, Gm15551, Sh3gl2, Minar2, Gigyf2, Plaur, Ifit1bl2, Sema3f, Bace1, Slc8b1,
Crybg1, Mllt6, Ncs1, Dcaf12, Cstdc2, Cacna2d1, Fndc3a, Zfp451, Tram1, Clptm1l, Trim61, Slc17a8, Pank2, Slc2a5, Tomt, Zyg11b, Bach2, Tpgs2, Slc25a15, Acmsd, Rnf115, Slc5a5, Dync1li1, Lnpep, Sun2,
Uroc1, Kcnt1, Ercc2, Snap25, Zgrf1, Epdr1, Colec10, Gpr141b, Armcx1, Trpc1, Abhd17c, Cerkl, Ppt1, Med25, Il18rap, Hrh1, Crip3, Bpifb4, Fgf23, Hcn1, Zc2hc1a, Hlcs, Serac1, Ctsa, Cox7a2l,
Wee2, Ralbp1, Nsd3, D16Ertd472e, Tmprss6, Cyp27b1, Rtraf, Fam53c, Nrsn1, Tor3a, Slitrk2, Bnip1, Cpe, Elovl6, Atxn7l1, Trmt1l, Cyb561, Pspc1, Lrrn1, Trf, Clcn1, Gdf5, Ccnt1, Asb7, Rorb,
Zfyve19, Spn, Dlat, Krt86, Kcnj15, Esr2, Rybp, Lin28b, Shank1, Cct3, Bmp10, Unc80, Rnf223, Cth, Ap4e1, Crocc, P2rx5, Cyp21a1, Tti2, Kynu, Sh3rf1, Dapl1, Crtc1, Disc1, Tmem176a,
Cyp7a1, Cdc27, Tox3, Tox2, Hmga2, Gsta4, Cers5, Fnip1, Prdm12, Sptb, Auts2, Chp2, Dlgap4, Zdhhc8, Camk2a, Cyrib, Bok, Gria4, Acsm1, Aspscr1, Lama1, Vps13b, Nars2, Dnajc5b, Agtr2,
Fbxo9, Mir203, Gabra2, Fam3b, Atxn3, Man2b1, Slc17a5, Slc9a1, Ebna1bp2, Pitx3, Trh, Atad2b, Thnsl2, Cyb5d2, App, Fyn, Alg6, Kcnb2, Setd2, Ttll13, Tpp1, D630045J12Rik, Adipor1, Pcdha2, Tbc1d7,
Otub1, Zbtb12, Nxn, Zbed4, Prss55, Kifc1, Lrrtm1, Acad8, Slc6a4, Cnrip1, Pramel1, Arhgef9, Kcnq2, Cenpt, Pcsk9, Adra1b, Prdm5, Atp6v1c1, Rnf10, Tdp1, Tent5a, Rnf44, Slc46a3, Adora2a, Jak3,
Bzw2, Fzd1, Lbr, Dnal4, Bdnf, Xkr4, Msi2, Nab2, Gria1, Dennd5b, Elovl4, Sox21, Arg2, Ttbk1, Trib2, Bcl2l15, Mstn, Dhx16, Sertad3, Mpst, Cib3, Kif1b, Prkaa2, Foxp2, Rab3gap1,
Tmem59, Ccdc9b, Hprt1, Rufy4, Stim1, Ablim3, Chst14, Elmod2, Dcaf11, Hipk2, Cdk12, Zfp219, Atn1, Abhd4, Rapgef2, Slc10a5, Mapk11, Rgs7, Atp1a3, Atp8b1, Gtf2i, Ccdc14, Ehmt1, Sypl1, Chrd,
Notum, Slc12a6, Gad2, Bbs4, Pex19, Mgst2, C2cd2l, Drd4, Pah, Cnr1, Mrps12, Foxred2, Usp54, Htr4, Kcnj11, Atxn1, Chn1, Ube3a, Fgd3, Pkn2, Elovl5, Arx, Mapk8ip2, Plaat5, Igf2bp1,
Sstr2, Gsk3a, Lepr, Ndufaf5, Trex1, Arl2bp, Cbarp, Isca1, Nphp1, Parp4, Pgam5, Svbp, Rab3ip, Crx, Cplx2, Cd5l, Slitrk4, L2hgdh, Cav1, Nhs, Slc6a7, Bltp2, Cecr2, Zmiz2, Unc45a,
Nono, Tg, Elapor1, Retreg1, Dnajb3, Iqgap1, Apoe, Pfdn1, Ubac2, Tube1, Tex36, Adh5, Plcb4, Acot3, Rnf135, Mbd5, Art1, Aaas, Cdh2, Thoc6, Nav2, Mtif3, Npc1, Gria2, Npy1r,
Glrb, Gal3st1, Lifr, Zfhx4, Plcd4, Nps, Rps20, Cdk5rap3, Cabp1, Adk, P2rx2, Stard10, Stxbp5, Mrgprb2, Relch, Sorbs2, Plau, Phf6, Capn12, Trp53inp2, Cystm1, Vdr, Ppfia4, Baz1a, Ncam2,
Kdm3b, Rtn4r, Mgat1, Ky, Ptms, Serpini1, Cfap57, Atp13a3, Sp4, Pebp1, Gbx1, Npy, Tm4sf20, Gnao1, Tph2, Usp31, Il2ra, Usp38, Ckmt1, Syt9, Mfng, Cx3cl1, Clptm1, Ppie, Hexb,
Cdk8, Maged1, Mmaa, Krt8, Thra, Hdc, Gsk3b, Ttl, Hdac1, F2, Fam161a, Kcnj10, Sez6l, Hormad2, Hhatl, Bmp3, Poc5, Cited4, Nectin4, Cbr3, Ppl, Dtx1, Dscaml1, Susd4, Cadps2,
Actl6a, Xrcc5, Trarg1, Cacna1c, Gars1, Atp1a1, Bnipl, Txlna, Bnc2, Prkn, Camkv, Tenm1, Maz, Rasa3, Tlr13, Grm1, Itch, Prkag2, Sppl3, Dnmt3a, Fpr3, Sirt4, Tmed6, Wfs1, Nae1,
Dpp9, Trappc9, Dguok, Sgsh

Gene set: MP_DECREASED_EXPLORATION_IN_NEW_ENVIRONMENT
less amount of time spent investigating a new location
Exact source: MP:0001417
